Organism: Homo sapiens
Source: Alliance of Genome Resources disease annotations
Evidence codes: IAGP association of genotype and phenotype

Associated genes (1):
- SOS1 (SOS Ras/Rac guanine nucleotide exchange factor 1): implicated, IAGP

Disease: gingival fibromatosis 1
A gingival fibromatosis that has material basis in heterozygous mutation in the SOS1 gene on chromosome 2p22.
Identifier: DOID:0070771
Synonyms: GGF1; GINGF; GINGF1; gingival fibromatosis, type 1; hereditary gingival fibromatosis 1; HGF
Parent terms: is a autosomal dominant disease; is a gingival fibromatosis
